# crossover junction DNA endonuclease activity

Organism: Rattus norvegicus
Source: Gene Ontology annotations
Aspect: molecular function
Evidence codes: IBA biological aspect of ancestor; IEA electronic annotation; ISO sequence orthology

Catalysis of the endonucleolytic cleavage at a junction such as a reciprocal single-stranded crossover between two homologous DNA duplexes (Holliday junction).

Genes annotated directly (6):
- Eme1 (essential meiotic structure-specific endonuclease 1): contributes to, IEA; ISO
- Rad51c (RAD51 paralog C): contributes to, IBA; IEA; ISO | enables, IEA; ISO
- Slx1b (SLX1 homolog B, structure-specific endonuclease subunit): enables, IBA; IEA; ISO
- Gen1 (GEN1 structure-specific endonuclease): enables, IEA; ISO
- Xrcc3 (X-ray repair cross complementing 3): contributes to, IEA; ISO
- Mus81 (MUS81 structure-specific endonuclease subunit): enables, IEA; IBA; ISO

Shown not to apply (1):
- Tefm (transcription elongation factor, mitochondrial): enables, ISO

Identifier: GO:0008821
Synonyms: crossover junction endodeoxyribonuclease activity; crossover junction endoribonuclease activity; endodeoxyribonuclease RUS activity
Parent terms: is a DNA endonuclease activity, producing 3'-phosphomonoesters
